Organism: Homo sapiens
Source: Probes & Drugs

Targets (8):
- FABI: biochemical pActivity 6.25
- KCNA2 (potassium voltage-gated channel subfamily A member 2): cellular pActivity 4.7
- KCNA3 (potassium voltage-gated channel subfamily A member 3): cellular pActivity 5.33
- KCNA4 (potassium voltage-gated channel subfamily A member 4): cellular pActivity 5.68
- KCNA5 (potassium voltage-gated channel subfamily A member 5): cellular pActivity 4.8
- KCNA6 (potassium voltage-gated channel subfamily A member 6): cellular pActivity 5.31
- MAP2K1 (mitogen-activated protein kinase kinase 1): biochemical pActivity 5.6
- NT5E (5'-nucleotidase ecto): biochemical pActivity 5.8

Compound: OROIDIN
